Methylselenocysteine
Homo sapiens, Probes & Drugs

Targets (7):
- ALDH1A1 (aldehyde dehydrogenase 1 family member A1): biochemical pActivity 5.1
- BLM (BLM RecQ like helicase): biochemical pActivity 7.0
- KDM4E (lysine demethylase 4E): biochemical pActivity 4.75
- LMNA (lamin A/C): biochemical pActivity 5.3
- MAPT (microtubule associated protein tau): biochemical pActivity 5.45
- PMP22 (peripheral myelin protein 22): biochemical pActivity 4.37
- SMN1 (survival of motor neuron 1, telomeric): biochemical pActivity 4.75
